Organism: Homo sapiens
Source: ChEA3 tissue library, brain
Content: genes co-expressed with the factor in samples of this tissue

Co-expressed genes (300):
RP4-659I19.1, KLK15, IGHV3-38, RP4-539M6.18, RP11-713P14.1, C2orf69P1, MOCS1P1, OPTC, IGHEP2, CTSE, NT5DC4, RPL23AP10, BP-2168N6.1, EBLN2, PAQR9, ZNF76, RP11-316K19.3, CFAP58, FXNP2, HMGN1P3, RP11-170N16.2, ANTXRL, FHDC1, ICAM4, CIART,
SCN5A, LMNTD2, CELA1, FSHR, CPED1, OR6A2, ARR3, ESS2, XPO6P1, RPS20P22, RP11-339F13.2, MYH13, RP11-449H3.2, RP11-1415C14.3, DTX2P1, CTD-2006C1.10, RPSAP23, NTAN1P3, TRIM25, RP11-46H11.2, RP11-295B17.6, AQP12B, GUSBP2, RRP7BP, PMS2P4,
IGLVI-56, MYO18B, CCNJL, SP110, SYDE2, CTSG, ZNF430, UPK3BL1, RP11-23J9.7, MCM10, RPL17P50, ANKRD53, ZNF516, TMX2-CTNND1, TCL1A, RP11-257K9.8, EEF1G, EMILIN2, HSF4, RP11-1415C14.4, WSB1, IYD, NXF1, TAS2R30, USP22,
SHISAL2A, TOR1AIP2, SLC39A5, WWP1P1, RAB41, FRMD8P1, NUP205, TUBB, TMEM267, CTNND1, MFAP2, CCDC38, SLC22A25, GPR65, TMED4, AL365202.1, RP11-802O23.4, HNRNPABP1, OR11H7, TMEM236, RP11-345P4.6, KDM5B, RABEP2, THRAP3, SLC28A1,
PRSS57, PEX12, ADGRE4P, PRPF3, RBM5, HRH4, CHD7, CTD-2165H16.3, PCDH19, CTC-539A10.7, ELF2, GNB4, RPS3A, CYP2B7P, IK, IL12RB1, RP11-24P24.1, GPR146, CNKSR3, MT1H, DNAJC22, VLDLR, NBPF14, TSSK3, DUSP5P2,
MDM4, DMRT3, DHODH, AC073657.1, OSGEP, TMEM91, PFN1P6, NDUFB4P8, TNKS2, CASP2, GPATCH2L, ZNF286A, RP11-572P18.1, IQANK1, HACD3, SINHCAF, LARP4B, OCLN, POLR2J3, LBR, ACTG1P9, SPACA7, RP11-876N24.1, YOD1, MEIS1,
AQR, EFCAB3, CYP4F62P, CPNE1, RP11-390M11.1, KRABD2, STEAP1B, IGF1R, GALR1, GTF2IP20, PCDHGA8, PRSS42P, FOXP1, DNAJB13, PNPO, RP11-552E4.2, ZFHX4, CCNG1, CFAP107, AURKB, DLG5, SULT1C4, RP11-577H5.5, LRRC25, SP140L,
RP11-74M13.4, ZNF683, POGZ, FOXO6, PPP6R3, LGSN, XDH, AC243945.1, SKIDA1, RPL18AP15, ERN1, CNOT9, RP1-102G20.2, PKHD1L1, EEF1A1, RP11-8H2.1, CHP2, BRD8, AP000620.1, SBNO1, XAGE2, AASS, WHAMM, PRPF40A, RP1-76C18.1,
SLC33A1, CERKL, RP1-274L7.4, CTD-3105H18.18, RP11-331H13.1, VEZF1, MRPL50, JKAMP, EFNA5, PMS2P7, RP11-506H20.2, RP11-206L10.2, RP11-8L18.2, PRPF4, PAFAH1B2, CHD8, PPIB, SYT15, CTTN, FDFT1, RFX3, DCAKD, F2RL3, UVSSA, EFCAB5,
NONO, MAGED1, IL3, MYOM3, ADGRF1, SLC19A4P, CABS1, THOC5, NDUFA3P3, TUBA1A, SLC44A3-AS1, POC1B, LDHAP4, PDCD4, HENMT1, CCT6A3P, ANKRD45, RPS11, POLR2J2, ATP6V0A2, LMBR1L, SIN3A, SERPINB6, WNK3, PJVK,
TPTE2P2, PCDHGB6, NPM1P6, CTD-2521M24.13, CLEC1A, EHMT1, RPL3, SEC24D, VENTXP4, XPNPEP1, MAGED2, TBC1D7, EIF4EBP2, USHBP1, CTTNBP2NL, UBXN7, ST6GALNAC3, TNFRSF9, SHISA2, MCM7, RPL7, CSNK2A1, C1QTNF6, CA6, FRMD4A,
LINC01347, NR6A1, NUP107, GFI1B, EDNRA, CNBP, HAVCR1, GTF3C2, GTF2IP12, RO60, CWC25, TNFAIP2, AHCYP2, NBPF10, RP11-384K6.6, G3BP1, OR52L2P, LGALS2, AKAP13, AC109486.1, RP11-271K11.5, DCLRE1C, RP11-449H3.1, KEL, LAX1

Transcription factor: ZNF274 (zinc finger protein 274)
